F2 (Homo sapiens): relations recorded in MSigDB transcription factor motif sets

F2 has its expression controlled by ESRRA; HNF1A; HNF4A [PMID 12911579]; LEF1; MAZ.